response to ethanol
Mus musculus, Gene Ontology annotations

Any process that results in a change in state or activity of a cell or an organism (in terms of movement, secretion, enzyme production, gene expression, etc.) as a result of an ethanol stimulus.

Identifier: GO:0045471
Parent terms: is a response to alcohol
Child terms with annotated genes: behavioral response to ethanol (17); cellular response to ethanol (38)
Aspect: biological process
Evidence codes: IDA direct assay; IEA electronic annotation; IGI genetic interaction; IMP mutant phenotype; ISO sequence orthology; ISS sequence or structural similarity

Genes annotated directly (13):
- Chrna7 (cholinergic receptor, nicotinic, alpha polypeptide 7): acts upstream of or within, IMP (occurs in CNS neuron (sensu Vertebrata); occurs in cerebral cortex) PMID:15555774 | involved in, IEA
- Chrnb2 (cholinergic receptor nicotinic beta 2 subunit): acts upstream of or within, IMP PMID:15489024 | involved in, IEA
- Drd3 (dopamine receptor D3): acts upstream of or within, IMP PMID:11988344
- Fyn (Fyn proto-oncogene, Src family tyrosine kinase): acts upstream of or within, IGI with Grin1 PMID:9381182
- Gnrh1 (gonadotropin releasing hormone 1): acts upstream of or within, IDA (occurs in neuron; occurs in nasal septum) PMID:7771642
- Got2 (glutamatic-oxaloacetic transaminase 2, mitochondrial): involved in, IEA; ISO
- Grin2a (glutamate receptor, ionotropic, NMDA2A (epsilon 1)): acts upstream of or within, IMP PMID:11530236 | involved in, ISO; IEA
- Grin2b (glutamate receptor, ionotropic, NMDA2B (epsilon 2)): acts upstream of or within, IMP PMID:11530236 | involved in, IEA; ISO
- Grin3a (glutamate receptor ionotropic, NMDA3A): involved in, IEA; ISO
- Gstp1 (glutathione S-transferase, pi 1): involved in, ISS
- Sdf4 (stromal cell derived factor 4): involved in, ISS PMID:18355758
- Sod1 (superoxide dismutase 1, soluble): acts upstream of or within, IMP PMID:17448893
- Th (tyrosine hydroxylase): involved in, IEA; ISO

Genes annotated directly: involved in, IEA (75):
- Dnmt3a (DNA methyltransferase 3A)
- Nr0b2 (nuclear receptor subfamily 0, group B, member 2)
- Mstn (myostatin)
- Oprk1 (opioid receptor, kappa 1)
- Cldn5 (claudin 5)
- Gabbr1 (gamma-aminobutyric acid type B receptor subunit 1)
- Myd88 (myeloid differentiation primary response gene 88)
- Cldn1 (claudin 1)
- Polb (polymerase (DNA directed), beta)
- Vhl (von Hippel-Lindau tumor suppressor)
- Nlrp3 (NLR family, pyrin domain containing 3)
- Pth (parathyroid hormone)
- Adh1 (alcohol dehydrogenase 1 (class I))
- Psmd14 (proteasome (prosome, macropain) 26S subunit, non-ATPase, 14)
- Cldn18 (claudin 18)
- mt-Co2 (cytochrome c oxidase II, mitochondrial)
- Eef2 (eukaryotic translation elongation factor 2)
- Dbh (dopamine beta hydroxylase)
- Casp9 (caspase 9)
- Fos (Fos proto-oncogene, AP-1 transcription factor subunit)
- Trh (thyrotropin releasing hormone)
- Tdo2 (tryptophan 2,3-dioxygenase)
- Rpl15 (ribosomal protein L15)
- Ppara (peroxisome proliferator activated receptor alpha)
- Cyp7a1 (cytochrome P450, family 7, subfamily a, polypeptide 1)
- Adipor2 (adiponectin receptor 2)
- Srebf1 (sterol regulatory element binding transcription factor 1)
- Tgfb1 (transforming growth factor, beta 1)
- Oxct1 (3-oxoacid CoA transferase 1)
- Cldn3 (claudin 3)
- Dmap1 (DNA methyltransferase 1-associated protein 1)
- Ccnd1 (cyclin D1)
- Actg2 (actin, gamma 2, smooth muscle, enteric)
- Actc1 (actin, alpha, cardiac muscle 1)
- mt-Nd4 (NADH dehydrogenase 4, mitochondrial)
- Ca3 (carbonic anhydrase 3)
- Cat (catalase)
- Birc2 (baculoviral IAP repeat-containing 2)
- Cybb (cytochrome b-245, beta polypeptide)
- Rgs2 (regulator of G-protein signaling 2)
- Slc2a4 (solute carrier family 2 (facilitated glucose transporter), member 4)
- Crh (corticotropin releasing hormone)
- Phb1 (prohibitin 1)
- Hmgcs2 (3-hydroxy-3-methylglutaryl-Coenzyme A synthase 2)
- Ccl2 (C-C motif chemokine ligand 2)
- Drd2 (dopamine receptor D2)
- Hspa8 (heat shock protein family A (Hsp70) member 8)
- Npy5r (neuropeptide Y receptor Y5)
- Atp5f1a (ATP synthase F1 subunit alpha)
- Tbxa2r (thromboxane A2 receptor)
- Tat (tyrosine aminotransferase)
- Gata3 (GATA binding protein 3)
- Fgf15 (fibroblast growth factor 15)
- mt-Cytb (cytochrome b, mitochondrial)
- Jun (Jun proto-oncogene, AP-1 transcription factor subunit)
- Cbl (Cbl proto-oncogene)
- Star (steroidogenic acute regulatory protein)
- Oprd1 (opioid receptor, delta 1)
- Cartpt (CART prepropeptide)
- Bak1 (BCL2-antagonist/killer 1)
- Dagla (diacylglycerol lipase, alpha)
- Casp3 (caspase 3)
- Alas1 (aminolevulinic acid synthase 1)
- Ntrk3 (neurotrophic tyrosine kinase, receptor, type 3)
- Gfap (glial fibrillary acidic protein)
- Tnfrsf11a (tumor necrosis factor receptor superfamily, member 11a, NFKB activator)
- Spi1 (Spi-1 proto-oncogene)
- Fosb (Fos B proto-oncogene, AP-1 transcription factor subunit)
- Cpt1a (carnitine palmitoyltransferase 1a, liver)
- Elk1 (ETS transcription factor ELK1)
- Nppc (natriuretic peptide type C)
- S100b (S100 protein, beta polypeptide, neural)
- Lep (leptin)
- Cd14 (CD14 antigen)
- Tbxas1 (thromboxane A synthase 1, platelet)

Genes annotated directly: involved in, ISO (25):
Aacs, Adh7, Aldh1a1, Apobec1, Ar, Bcl2, Casp8, Cnr1, G6pd2, G6pdx, Ggh, Gk, Grin1, Htr1b, Igf1, Igf1r, Il2, Irs1, Lct, Oprl1, Oprm1, Prkca, Shh, Sirt1, Tlr4

Genes annotated directly: involved in, ISO; IEA (16):
Abat, Alad, Arsa, Avp, Cdk1, Cdo1, Creb1, Eef1b2, Faah, Fgf2, Hpgd, Penk, Pnoc, Rara, Slc6a3, Tacr1

Shown not to apply (1):
- Drd3 : acts upstream of or within, IMP PMID:12873629; IMP PMID:13129831

Further genes annotated to more specific terms (40):
Mir152, Hoxa1, Mir496a, Mir30e, Usp46, Sod2, Glra1, Kcnmb1, Pten, Ccl7, Prkaa1, Mir29c, Mir9-1, Mir154, Hcrt, Mir10b, Slc23a2, Mir9-3, Glra3, Trp53inp1, Mir9-2, Mir10a, Aldh2, Gal, Mir362,
Unc79, Glra2, Mir30a, Prkce, Adcy7, Mir200a, Mir296, Crhbp, Mir339, Mir145a, Rps6, Eps8, Crhr1, Itpr2, Ncam1
